Gene list: BUPROPION HYDROCHLORIDE
Species: Homo sapiens
Database: Harmonizome dataset DGIdb Drug Targets 2026
Link: https://dgidb.org/results?searchType=drug&searchTerms=BUPROPION HYDROCHLORIDE
Set type: drug
Association: protein-drug associations by data aggregation and curation
Measurement: association by data aggregation

Genes (15):
- SACM1L (SAC1 like phosphatidylinositide phosphatase)
- EPB41 (erythrocyte membrane protein band 4.1)
- DBH (dopamine beta-hydroxylase)
- FKBP5 (FKBP prolyl isomerase 5)
- JUN (Jun proto-oncogene, AP-1 transcription factor subunit)
- COMT (catechol-O-methyltransferase)
- SLC18A2 (solute carrier family 18 member A2)
- APOE (apolipoprotein E)
- PRL (prolactin)
- SLC6A3 (solute carrier family 6 member 3)
- GALR1 (galanin receptor 1)
- ACE (angiotensin I converting enzyme)
- SLC6A2 (solute carrier family 6 member 2)
- DRD1 (dopamine receptor D1)
- SLC6A4 (solute carrier family 6 member 4)
